# mmu-miR-216b-3p

Organism: Mus musculus
Source: DIANA-TarBase v9

Targets supported by HITS-CLIP (3):
Clcf1 Rragd Gm45928
